Disease: torsion dystonia 6
Species: Rattus norvegicus
Database: Rat Genome Database disease ontology annotations
Description: A generalized dystonia that is characterized by early-onset generalised dystonia typically involing the craniocervical region with spasmodic dysphonia that has material basis in autosomal dominant inheritance of heterozygous mutation in the THAP domain containing 1 gene (THAP1) on chromosome 8p11.
Identifier: DOID:0090039
Synonyms: DYT6; THAP1-RELATED DISORDER; Torsion dystonia adult onset mixed type
Parent terms: is a autosomal dominant disease; is a Dystonia Musculorum Deformans
Evidence codes: ISO sequence orthology; ISS sequence or structural similarity

Genes annotated directly (1):
- Thap1 (THAP domain containing 1): ISO from OMIM; ISO from ClinVar PMID:17576681; ISO from CTD PMID:19182804; 1 more
